# CBC2032 (ZMYND8)

Organism: Homo sapiens
Source: Harmonizome dataset NURSA Protein Complexes
Set type: protein complex
Association: protein-protein complex associations by identification of protein in complex recovered using IP-MS
Measurement: protein complex by immuno-precipitation followed by mass spectrometry

Genes (301):
ARID2, CDC5L, GTF3C1, FIGNL1, THAP12, KIFC1, MATR3, AHNAK, SNRPE, MYL6, LRRC10, WDR77, DDX3Y, GEMIN6, MTA2, SMARCC2, ACTG1, ZMYND8, RIF1, RUVBL2, TOP2A, RPL19, PDCD6IP, TCOF1, INTS2,
JUP, GTF3C2, TOP2B, DDX24, PBRM1, TBC1D15, U2AF1, SPTBN1, PRKDC, MDC1, SEPTIN9, DHX9, TBC1D20, ALYREF, ACTR2, FLNB, TUBB2A, SYNCRIP, RPL7, TSPYL1, HRNR, RPS3A, PARP1, EEF1D, NECAB3,
INTS13, ZBTB35, INTS5, RPS14, TRIP13, NR4A1, DIDO1, XPO4, TUBA1C, NOLC1, MYH14, EEF1G, ACTB, COG2, ARPC4, ISG15, INTS7, RPS27A, ACTC1, INTS6L, EPRS1, TOP1MT, MAN2C1, NOP58, IQGAP1,
LAD1, DDX5, RPL4, RPS8, SMARCA4, AZGP1, INTS14, BCL11B, SNRPF, RIOX1, IRF2BPL, RPS23, H2BC10, RPS3, RPS25, RPLP0, PCBP1, INTS10, DLAT, NUCLEOLIN, INTS6, IRF2BP2, EEF1A2, SMARCA2, CHD4,
RACGAP1, RPLP1, HDAC2, ZNF687, IGFBP3, TSPYL2, NHP2, DDX50, RFC2, CUL9, EEF1A1, MGA, RAVER1, TUBB4B, IRF2BP1, HSPA2, RBMX, FHL2, KPNB1, MAGED2, HNRNPF, CAPZA1, PHF12, MORF4L1, RBMXL1,
MSANTD2, INTS1, SIN3B, YEATS2, DDX17, NSUN2, RPLP2, TUBA3E, RPL27, DHX34, TREX1, STAT1, ACTBL2, EMSY, HSPA5, DCD, SEPTIN11, TUBA1B, HSPA1B, ZBTB39, RFC3, DYNC1H1, RREB1, VARS1, HNRNPU,
KDM5A, TANC1, CAPZB, ACTA1, CALM3, PCMTD1, SPTBN2, ZNF592, HNRNPR, APLP2, SMN2, MYL12A, PDHB, VMAC, CAD, MYO1B, HMBOX1, ZMYM4, GEMIN5, HNRNPM, HSPA6, KIF23, GTF2I, PUF60, SNRPD1,
AFG2B, MYH9, DSG1, SMARCE1, TUBA1A, DKC1, SQSTM1, TARDBP, CDC42BPG, LACRT, RAB15, MKI67, PTBP1, RPS19, PCBP2, GAR1, MYO1C, TRIM28, DDX21, ZBTB3, FLNA, LMNA, C4B, CBFA2T2, MB,
NMNAT1, HSP90AA1, SNRPD2, ACTL6A, TPM3, PDHA1, PPIB, NPM1, BEND3, INTS4, ZNF574, SMARCD1, CLNS1A, CTTN, RPS18, NAIF1, DDB1, INTS12, MYO6, LCN1, ACOXL, RFC4, HSP90AB1, NOP10, NOP56,
TUBB, CSTA, MTA1, SPTAN1, ELOC, ZYX, TPM1, RPS4Y1, HNRNPA1, GTF3C5, HNRNPK, RBBP4, HSPA1L, PRMT5, SNRPD3, ACTN4, NUMA1, HCFC1, TUBB6, TRIM21, GATAD1, ARPC2, RPL7A, CSNK2A1, ZNF609,
CLTC, MYL9, ZNF185, GEMIN4, GAPDH, TUBB3, RUVBL1, NAT10, DDX20, RPL8, KDM1A, SEPTIN2, CUL7, SMARCD2, RCOR1, HDAC1, WRNIP1, GATAD2A, S100A9, PPP2R1A, KDM5C, MAP6, L3HYPDH, RBM39, HSPB1,
ELOB, XRCC6, H2AC8, RPS16, VIM, ACTN3, SMN1, FLAD1, FASN, EXOSC10, U2AF2, HSPA8, RHOBTB1, DSP, WDR5, RPL11, SNRPG, MDM4, ARPC1B, STRAP, AFG2A, RPS13, DBN1, INTS8, TOP1,
RASGRF1
